omodysplasia 1
Drosophila melanogaster, Alliance of Genome Resources disease annotations

An omodysplasia that is characterized by severe congenital micromelia with shortening and distal tapering of the humeri and femora to give a club-like appearance and that has material basis in homozygous or compound heterozygous mutation in the GPC6 gene on chromosome 13q32.

Identifier: DOID:0080844
Synonyms: Congenital Micromelic Dysplasia with Dislocation of Radius; GPC6-RELATED CONDITION; Micromelic dysplasia dislocation of radius; OMOD1; omodysplasia (Maroteaux); omodysplasia, autosomal recessive
Parent terms: is a autosomal recessive disease; is a omodysplasia
Evidence codes: IEA electronic annotation

Associated genes (1):
- dlp (dally-like): implicated via orthology, IEA based on GPC6 (Hsa)
